# regulation of epidermal growth factor receptor signaling pathway

Organism: Homo sapiens
Source: Harmonizome dataset GO Biological Process Annotations 2023
Set type: biological process
Association: gene-biological process associations from curated gene annotations
Measurement: association by literature curation

Any process that modulates the frequency, rate or extent of epidermal growth factor receptor signaling pathway activity. (Gene Ontology, GO_0042058)

Genes (47):
- AFAP1L2 (actin filament associated protein 1 like 2)
- AGR2 (anterior gradient 2, protein disulphide isomerase family member)
- AGT (angiotensinogen)
- APEX1 (apurinic/apyrimidinic endodeoxyribonuclease 1)
- BCAR3 (BCAR3 adaptor protein, NSP family member)
- CBL (Cbl proto-oncogene)
- CBLC (Cbl proto-oncogene C)
- CCDC88A (coiled-coil and HOOK domain protein 88A)
- CDH13 (cadherin 13)
- CEACAM1 (CEA cell adhesion molecule 1)
- CNOT9 (CCR4-NOT transcription complex subunit 9)
- DAB2IP (DAB2 interacting protein)
- DGKD (diacylglycerol kinase delta)
- DUSP3 (dual specificity phosphatase 3)
- EGFR (epidermal growth factor receptor)
- ERRFI1 (ERBB receptor feedback inhibitor 1)
- FER (FER tyrosine kinase)
- GPER1 (G protein-coupled estrogen receptor 1)
- HIP1 (huntingtin interacting protein 1)
- HIP1R (huntingtin interacting protein 1 related)
- IFI6 (interferon alpha inducible protein 6)
- ITGA1 (integrin subunit alpha 1)
- MMP9 (matrix metallopeptidase 9)
- MVB12A (multivesicular body subunit 12A)
- MVB12B (multivesicular body subunit 12B)
- MVP (major vault protein)
- NEU3 (neuraminidase 3)
- NUP62 (nucleoporin 62)
- PDE6G (phosphodiesterase 6G)
- PDE6H (phosphodiesterase 6H)
- PLAUR (plasminogen activator, urokinase receptor)
- PTK6 (protein tyrosine kinase 6)
- PTPN12 (protein tyrosine phosphatase non-receptor type 12)
- PTPN2 (protein tyrosine phosphatase non-receptor type 2)
- PTPN3 (protein tyrosine phosphatase non-receptor type 3)
- PTPRJ (protein tyrosine phosphatase receptor type J)
- RALA (RAS like proto-oncogene A)
- RALB (RAS like proto-oncogene B)
- RHBDF1 (rhomboid 5 homolog 1)
- RHBDF2 (rhomboid 5 homolog 2)
- RNF115 (ring finger protein 115)
- RNF126 (ring finger protein 126)
- SACK1B (scaffolding CK1 anchoring protein B)
- SHKBP1 (SH3KBP1 binding protein 1)
- TSG101 (tumor susceptibility 101)
- WDR54 (WD repeat domain 54)
- ZFYVE28 (zinc finger FYVE-type containing 28)

Link: http://amigo.geneontology.org/amigo/term/GO_0042058
